MPO Gene-Phenotype Associations
Organism: Mus musculus (genes given as human orthologs)
Source: Harmonizome
observed phenotypes of transgenic mice collected from mouse phenotyping studies

abnormal piriform cortex morphology: AGTR2
  any structural anomaly of the subdivision of the laminated olfactory cortex with only three main layers that receive monosynaptic input from the olfactory bulb via the lateral olfactory tract; it is located bilaterally in the ventrolateral forebrain and is commonly divided into anterior and posterior regions (Mammalian Phenotype Ontology, MP_0010009)
increased spinal cord apoptosis: KIFAP3, LATS2
  increase in the number of cells of the neural tube undergoing programmed cell death (Mammalian Phenotype Ontology, MP_0013182)
thin lip: PDS5B, SFN
  lips having a reduced amount of soft tissue (Mammalian Phenotype Ontology, MP_0003775)
absent myotome: MECOM, MYF5, TCF15
  absence of the mesoderm that is derived from the somite that is fated to become the musculature (Mammalian Phenotype Ontology, MP_0012249)
abnormal stomach submucosa morphology: FGF10
  any structural anomaly of the fibrous connective tissue layer beneath the stomach mucosa (Mammalian Phenotype Ontology, MP_0010794)
premature endochondral bone ossification: HDAC4, NSDHL, PTHLH, THRB, TWIST1
  early onset of bone formation in bones that form from cartilage (Mammalian Phenotype Ontology, MP_0003417)
increased schwann cell proliferation: CHST14, EGR2, PMP22
  increase in the expansion rate of a Schwann cell population by cell division (Mammalian Phenotype Ontology, MP_0011906)
decreased aerobic running capacity: CACNA1C, KCNJ11, SLC25A25
  reduced ability to run at defined speeds and/or distances compared to controls (Mammalian Phenotype Ontology, MP_0003061)
decreased renal tubule apoptosis: DAPK1, PARP1, SMAD3, SOSTDC1, THBS1, WDR83
  decrease in the number of renal tubule cells undergoing programmed cell death (Mammalian Phenotype Ontology, MP_0011372)
abnormal lateral nasal prominence morphology: KIAA0586, PAX6, RDH10
  any structural anomaly of the lateral area of the two branches of a horseshoe-shaped mesenchymal swelling in the future nasal region of the embryo; it separates the olfactory pit from the developing eye and the ala of the nose/snout develops from it (Mammalian Phenotype Ontology, MP_0009902)
abnormal vestibular hair bundle shaft connectors: PTPRQ
  any structural anomaly in the links that connect the shafts of neighboring stereocilia in vestibular hair bundles; each shaft connector is composed of a ruthenium red-reactive, electron-dense particle that is connected to the plasma membrane by several fine strands of variable length (Mammalian Phenotype Ontology, MP_0004584)
fused outer hair cell stereocilia: CASP3, MYO6, RDX, SYNJ2, TRIOBP
  coalescence of the nonmotile, actin-filled specialized microvilli (stereocilia) normally arrayed on cochlear outer hair cells, often resulting in giant stereocilia (Mammalian Phenotype Ontology, MP_0004528)
abnormal external nares morphology: PAX6, SFN, SIX1, TWSG1
  any structural anomaly of the anterior opening to the nasal cavity (Mammalian Phenotype Ontology, MP_0002235)
increased plasmacytoma incidence: BECN1, FOXN1, IL12RB2
  greater than the expected number of neoplastic plasma cells in bone or in one of the extramedullary sites occurring in a specific population in a given time period (Mammalian Phenotype Ontology, MP_0010286)
increased pulse pressure: ADD2, MUS81
  increase in the difference between systolic and diastolic blood pressure (Mammalian Phenotype Ontology, MP_0006265)
small cecum: CFTR, KIT, NKX2-3, SLC4A4
  reduced size of the large sac at the ileum and large intestine junction (Mammalian Phenotype Ontology, MP_0009477)
abnormal intestinal enteroendocrine cell morphology: CBFA2T2, MYC, NEUROD1, SAV1, TCF7L2
  any structural anomaly of the various hormone- or neurotransmitter-secreting cells present throughout the mucosa of the intestinal tract (Mammalian Phenotype Ontology, MP_0010802)
abnormal gallbladder epithelium morphology: SIK3
  any structural anomaly of the simple columnar epithelial lining of the gall bladder (Mammalian Phenotype Ontology, MP_0009492)
abnormal type ii spiral ligament fibrocytes: OTOS, POU3F4, SLC12A2, SLC26A4, SLC4A7
  any structural anomaly of type II spiral ligament fibrocytes found in the suprastrial zone and the central area of the spiral ligament beneath the spiral prominence (Mammalian Phenotype Ontology, MP_0004294)
increased circulating insulin-like growth factor i level: ESR2, IL1R1, LIF, NCOA3, NPY2R, PYY
  increased blood concentration of this polypeptide hormone with growth-regulating, insulin-like, and mitogenic activities (Mammalian Phenotype Ontology, MP_0004702)
abnormal primordial ovarian follicle number: ESR1, LIN28A, MCM9, RAD21L1, RSPO1, ZC3HC1
  abnormal numbers of the ovarian follicle in which the primary oocyte is surrounded by a single layer of flattened follicular cells; primordial follicles are indiscernible to the naked eye and develop to primary, secondary, and finally mature vesicular follicles (Mammalian Phenotype Ontology, MP_0011119)
abnormal non-rapid eye movement sleep pattern: ATP1A3, CCDC7, HCRT, HCRTR2
  any anomaly in the frequency or duration of the sleep stages characterized by distinct EEG patterns, decreased metabolic activity, slowed breathing and heart rate, and the absence of rapid eye movement and dreaming (Mammalian Phenotype Ontology, MP_0012289)
increased neurofibroma incidence: NF1, NF2
  greater than the expected number of benign, encapsulated nerve sheath tumors composed of Schwann cells, in a specific population in a given time period; proliferation is disordered and includes portions of nerve fibers (Mammalian Phenotype Ontology, MP_0010314)
fusion of middle ear ossicles: ANKH, EYA1, GBX2, ISL1, NOG
  Bony fusion of malleus, incus, and stapes. (Human Phenotype Ontology, HP_0005473)
abnormal selenium level: GPX3, LRP2, SECISBP2, SELENOP
  any anomaly in the concentration of selenium, which is required for glutathione peroxidase and other enzymes (Mammalian Phenotype Ontology, MP_0001775)
abnormal liver zinc level: SLC39A5
  anomaly in the amount of zinc present in the liver tissue (Mammalian Phenotype Ontology, MP_0011924)
abnormal sternum manubrium morphology: BMP6, FGFR2, GLI3, MKS1, PTCH1
  any structural anomaly of the broad, handle-like part of the sternum which articulates with the clavicles and the first two pairs of ribs (Mammalian Phenotype Ontology, MP_0008785)
decreased circulating interleukin-17 level: CLEC4D, CLEC4E, CLEC7A
  reduction in the amount in the blood of a proinflammatory cytokine produced primarily by T-cells or their precursors (Mammalian Phenotype Ontology, MP_0008615)
absent mast cells: CPA3
  any structural anomaly of a cell that is found in almost all tissues containing numerous basophilic granules and capable of releasing large amounts of histamine and heparin upon activation; progenitors leave bone marrow and mature in connective and mucosal tissue; mature mast cells are found in all tissues, except the bloodstream. (Mammalian Phenotype Ontology, MP_0011696)
abnormal brain iron level: CP, GFAP, HFE, IREB2, SLC40A1
  any anomaly in the amount of iron present in the brain tissue (Mammalian Phenotype Ontology, MP_0008811)
